Organism: Homo sapiens
Source: Harmonizome dataset GO Biological Process Annotations
Set type: biological process
Association: gene-biological process associations from curated gene annotations
Measurement: association by literature curation

Genes (10):
- IMPA1 (inositol monophosphatase 1)
- IMPA2 (inositol monophosphatase 2)
- INPP5E (inositol polyphosphate-5-phosphatase E)
- INPP5K (inositol polyphosphate-5-phosphatase K)
- MTMR2 (myotubularin related protein 2)
- MTMR7 (myotubularin related protein 7)
- NUDT3 (nudix hydrolase 3)
- PTEN (phosphatase and tensin homolog)
- PTPMT1 (protein tyrosine phosphatase mitochondrial 1)
- SYNJ1 (synaptojanin 1)

Gene set: inositol phosphate catabolic process
The chemical reactions and pathways resulting in the breakdown of an inositol phosphate, 1,2,3,4,5,6-cyclohexanehexol, with one or more phosphate groups attached. (Gene Ontology, GO_0071545)
Link: http://amigo.geneontology.org/amigo/term/GO:0071545
